Relations of Homo sapiens LCE1B in curated interaction databases, through Pathway Commons

LCE1B interacts with ADAMTSL4 (IntAct/BioGRID) [PMID 25416956, 32296183]; BEND5 (IntAct/BioGRID) [PMID 25416956]; CYSRT1 (IntAct/BioGRID) [PMID 32296183]; FBLN1 (IntAct/BioGRID) [PMID 32296183]; FUCA2 (IntAct/BioGRID) [PMID 32296183]; GRN (IntAct) [PMID 32814053]; HOXA1 (IntAct/BioGRID) [PMID 25416956, 29892012, 31515488, 32296183]; HTT (IntAct) [PMID 32814053]; KIF1B (IntAct) [PMID 32814053]; KRT31 (IntAct/BioGRID) [PMID 32296183]; KRTAP1-3 (IntAct/BioGRID) [PMID 32296183]; KRTAP1-5 (IntAct/BioGRID) [PMID 32296183]; KRTAP10-1 (IntAct/BioGRID) [PMID 25416956, 29892012, 31515488, 32296183]; KRTAP10-11 (IntAct/BioGRID) [PMID 32296183]; KRTAP10-3 (IntAct/BioGRID) [PMID 25416956, 29892012]; KRTAP10-5 (IntAct/BioGRID) [PMID 25416956, 29892012, 32296183]; KRTAP10-7 (IntAct/BioGRID) [PMID 25416956, 29892012, 32296183]; KRTAP10-8 (IntAct/BioGRID) [PMID 25416956, 29892012, 32296183]; KRTAP10-9 (IntAct/BioGRID) [PMID 25416956, 29892012, 32296183]; KRTAP11-1 (IntAct/BioGRID) [PMID 32296183]; KRTAP12-1 (IntAct/BioGRID) [PMID 32296183]; KRTAP12-3 (IntAct/BioGRID) [PMID 32296183]; KRTAP17-1 (IntAct/BioGRID) [PMID 32296183]; KRTAP2-3 (BioGRID) [PMID 32296183]; KRTAP2-4 (IntAct/BioGRID) [PMID 32296183].
LCE1B interacts with KRTAP3-1 (IntAct/BioGRID) [PMID 32296183]; KRTAP3-2 (IntAct/BioGRID) [PMID 25416956, 29892012, 31515488, 32296183]; KRTAP4-1 (IntAct/BioGRID) [PMID 32296183]; KRTAP4-11 (IntAct/BioGRID) [PMID 32296183]; KRTAP4-12 (IntAct/BioGRID) [PMID 25416956, 29892012, 32296183]; KRTAP4-2 (IntAct/BioGRID) [PMID 25416956, 29892012, 32296183]; KRTAP4-4 (IntAct/BioGRID) [PMID 32296183]; KRTAP4-5 (IntAct/BioGRID) [PMID 32296183]; KRTAP5-11 (IntAct/BioGRID) [PMID 32296183]; KRTAP5-2 (IntAct/BioGRID) [PMID 32296183]; KRTAP5-3 (IntAct/BioGRID) [PMID 32296183]; KRTAP5-4 (IntAct/BioGRID) [PMID 32296183]; KRTAP5-6 (IntAct/BioGRID) [PMID 32296183]; KRTAP5-7 (IntAct/BioGRID) [PMID 32296183]; KRTAP5-9 (IntAct/BioGRID) [PMID 25416956, 29892012, 31515488, 32296183]; KRTAP6-3 (BioGRID) [PMID 32296183]; KRTAP9-2 (IntAct/BioGRID) [PMID 25416956, 29892012, 32296183]; KRTAP9-3 (IntAct/BioGRID) [PMID 32296183]; KRTAP9-4 (IntAct/BioGRID) [PMID 25416956, 29892012]; KRTAP9-8 (IntAct/BioGRID) [PMID 32296183]; LCE1A (IntAct/BioGRID) [PMID 32296183]; LCE1C (IntAct/BioGRID) [PMID 32296183]; LCE1D (IntAct/BioGRID) [PMID 32296183]; LCE1E (IntAct/BioGRID) [PMID 32296183]; LCE1F (IntAct/BioGRID) [PMID 32296183].
LCE1B interacts with LCE2A (IntAct/BioGRID) [PMID 32296183]; LCE2B (IntAct/BioGRID) [PMID 32296183]; LCE2C (IntAct/BioGRID) [PMID 32296183]; LCE2D (IntAct/BioGRID) [PMID 32296183]; LCE3B (IntAct/BioGRID) [PMID 32296183]; LCE3C (IntAct/BioGRID) [PMID 32296183]; LCE4A (IntAct/BioGRID) [PMID 32296183]; LCE5A (IntAct/BioGRID) [PMID 32296183]; MDFI (IntAct/BioGRID) [PMID 25416956, 29892012]; MEOX2 (IntAct/BioGRID) [PMID 25416956]; NAPSA (IntAct/BioGRID) [PMID 32296183]; NBPF19 (BioGRID) [PMID 32296183]; NOTCH2NLA (IntAct/BioGRID) [PMID 25416956, 29892012, 31515488, 32296183]; NOTCH2NLC (IntAct) [PMID 32296183]; NUFIP2 (IntAct/BioGRID) [PMID 32296183]; OTX1 (IntAct/BioGRID) [PMID 25416956, 29892012, 31515488]; P4HB (IntAct/BioGRID) [PMID 32296183]; RGS17 (IntAct/BioGRID) [PMID 32296183]; RGS20 (IntAct/BioGRID) [PMID 25416956, 29892012, 31515488, 32296183]; RNF11 (IntAct) [PMID 32814053]; RNF4 (IntAct/BioGRID) [PMID 32296183]; SMCP (IntAct/BioGRID) [PMID 32296183]; SPRY1 (IntAct/BioGRID) [PMID 25416956]; SPRY2 (IntAct/BioGRID) [PMID 25416956, 29892012, 31515488]; SPRY3 (IntAct/BioGRID) [PMID 32296183].
LCE1B interacts with TGM1 (IntAct/BioGRID) [PMID 32296183]; TRIM42 (IntAct/BioGRID) [PMID 32296183]; WFS1 (IntAct) [PMID 32814053].